ZNF589 (zinc finger protein 589)
Homo sapiens, ChEA3 tissue library, lung

Content: genes co-expressed with the factor in samples of this tissue

Co-expressed genes (300):
RP11-65E22.2, ZNF602P, CTB-47B11.1, HMGB1P20, RP11-90H3.2, ZNF44, RP11-172F4.2, RP11-700P18.2, CKS1BP3, RP11-124L9.2, RPS19P3, RPL23P2, CHTOP, HMGB1P11, CBX3P9, HMGB1P5, RFXAP, RP11-552F3.12, PFN1P1, AC104306.1, RPL5P22, GPATCH4, CALM2P2, RPL5P5, RP11-364B6.2,
ZNF649, GSTM5, RP4-800G7.2, WBP11P1, SLC24A5, SEPTIN7P7, RP11-425L10.1, TTF2, FBXO40, HSP90AB2P, CIAO3, FOXP3, DIXDC1, BAIAP3, RAB13, SEC61A2, RP11-603J24.9, RP11-330M2.4, TMEM236, RPL5P29, CLCN2, RP11-643G16.4, SUSD1, DFFB, TBC1D3I,
CTC-559E9.6, SETDB2, G2E3, LILRA4, HMGN2P46, PI4KAP2, B4GALT2, AKR1D1, FAM86JP, LRTM2, ARSA, PTMA, YLPM1, WDR13, HSFY1, VPS39, SEPTIN7P2, SNRPFP1, SNX31, UBOX5, SPATA31C1, IFT22, CENPW, GPS2, NUDT9,
ANAPC1P1, ITGB1BP1, RPL5P4, RP11-444E17.6, TCEAL6, NPM1P27, UBAP1L, AC016549.1, ZNF253, NCLN, ATF4P3, RPL7P11, KCTD10, COX20, EEF1DP5, RECQL, RPS4XP5, N4BP1, GABPB2, CNTD1, GSPT1, PI4KAP1, SPRYD4, CTD-2026D20.3, SIDT2,
TMEM53, MOCS1, PRDM14, HMGN1P10, TCF7L2, IFT122, SIKE1, NPIPA1, NOC3L, SLC13A4, SOCS5, RP11-288H12.3, UBR7, ASB16, MORN3, OR7E12P, PRKAR2A, MICU2, DLX3, FAM197Y3, SNX22, FAM197Y7, HNRNPH1, PHOX2A, GPR83,
CYGB, MYOCD, NFATC4, CIBAR1P2, RAET1E, FFAR4, YBX1P1, TMT1A, HYKK, MPP4, PDCD7, HNRNPA3P6, SKINT1L, HS3ST3A1, EEF1A1P13, ZNF428, HOXC6, MYL6B, VPS8, YBX1P10, CTSLP2, TMC2, LAMB4, SNIP1, RPS7P11,
TRPV3, FBXW12, PPIAP29, APCDD1L, NRF1, ABCA11P, PIPSL, RPL17P50, CHRNB1, CALR, HOXA3, CASP14, CRYZL1, DDX59, PSMC5, PGRMC2, TYW3, RPL21P135, SNX15, AC073065.3, SYNPO2L, ANKRD7, ANP32B, CTD-2554C21.2, IFT57,
FRA10AC1, MXD3, MRPS18AP1, METTL2B, ZNF396, MSR1, TTC17, PRORSD1P, SRSF5, NFATC3, PDE11A, ATRNL1, DNAJC25, YY2, AACS, SIGLEC1, ALOX5, MS4A7, RAB4B, ESYT3, TMEM156, SIRPB2, FGFR1OP2, SLCO2B1, ATP6AP1L,
NACA4P, SMYD4, DDT, ATP6V0A1, RP11-346I3.2, MITD1, COQ6, ZNF875, NRBP2, LRP2BP, RAD9B, DNAH17, WRAP73, GPD1, ISLR2, H2BC6, CFAP54, ANKFY1, ADAMTSL4, ECHDC2, FAR2P3, RP11-331G2.6, LTA4H, DHX35, APOBR,
MRC1, LINS1, WDR97, PIK3CD, ZNF799, GTF2IRD2B, ARGLU1, RP11-804M7.1, VDAC1P4, SLC11A1, TPCN2, VENTXP4, EMC3-AS1, LMOD1, ZMYND15, ACP5, EID2, SPOP, SENP6, RBMXL1, CLEC7A, CTBP2, MTMR4, SPAAR, SULT2A1,
COX18, IQSEC3, GINS3, ZNF7, AFG3L1P, MLKL, PLXDC1, TOMM40, ANGEL1, GFOD2, LY75, ARL17B, CCDC27, COPS7B, TFEC, CEP70, TXNL4A, LPL, FAM204A, SMIM10L1, ZNF714, FGD2, OLR1, DYNC2I1, CNTLN,
RNF41, BTBD19, RDH13, ARMC10, PRDM5, SPI1, PNPLA6, CSAD, PARVG, SCG5, CASP10, RNF8, ENPP3, TMEM200B, CYP4V2, SCIMP, CIITA, DDTL, COX19, MCEMP1, ALDH2, KLHL34, HECTD2, MAU2, MRI1
